Transcription factor: FOXB2 (forkhead box B2)
Species: Homo sapiens
Database: ChEA3 tissue library, skin
Content: genes co-expressed with the factor in samples of this tissue

Co-expressed genes (300):
SKOR2, RP11-958N24.1, NOVA2, ZBTB16, HES3, RP11-1212A22.1, KY, HS3ST4, HSD11B2, NOTCH3, PKD1P5, CH507-42P11.8, CUZD1, CLDN3, PKD1P1, CENPVL3, SPTBN2, LINGO1, CACNA1H, RP11-98L5.5, HTR1A, AMBP, TG, CEBPD, HRH3,
SP8, NKX2-3, HAPLN4, PDYN, PKD1, TACC2, RBPMS2, IRX3, BEST2, LAMB4, PKDCC, HAPLN3, FIGNL2, TRIM35, NBEAL2, ERBB2, ADGRL1, FRAT2, RP11-392E22.3, CLUHP6, SCAP, TPSG1, CLDN6, GRIFIN, PTK2B,
TSNARE1, MFSD2A, WFIKKN1, GPRIN2, CHST13, IGLON5, PER1, MEX3D, GET1P1, ZSCAN10, COL18A1, TMEM63C, OTX2, COBL, HDAC5, PHYHIP, CENPVL1, RP11-141O19.1, VPS51, ARHGEF10L, NPR1, NEO1, HIP1R, MFGE8, GAL3ST3,
TMEFF1, SFRP2, C19orf84, CAMSAP3, HS6ST1, DGCR2, GRIK5, KLF4, SYT3, CGN, CA11, BUB1B-PAK6, FEZF1, LRRC37A12P, ALPL, LY6L, WNT3A, ITLN2, PALM, PKD1P6, KIF26A, RP11-5A19.5, KDM4B, CASZ1, HCN4,
ZIC5, WNK2, GTF3C1, SLC29A1, ENSAP1, COL26A1, PLPPR3, KLHL25, IRX5, ECEL1P1, SPATA31A1, N4BP3, SKI, PRKCG, ADCY5, PPP1R1B, SACK1G, RAB40C, TMEM82, MED16, TENT5B, SCN4A, JPH4, NECTIN2, SMO,
LPCAT1, AC243734.1, DUSP1, CACNA2D2, ZBTB7B, LRRN1, ZIC2, FAM131B, KCNK5, SBF1, B3GNT7, GH2, RXRA, CCDC92B, GALP, DBN1, LARGE2, H6PD, UCMA, ADAMTS7, PNPLA7, GLTPD2, EVPL, DAZL, AC007325.2,
MAP1S, FCGBP, RCOR2, INHBE, GJD3, LRP4, ZIC3, VRTN, JUNB, C16orf96, GDF3, BTBD17, SFRP1, BTBD2, ITM2C, PCDH1, CNOT12, ROR1, EPHA1, IRF2BP1, KRT31, HCFC1, NNAT, GPC4, AC138647.1,
SYNGAP1, PABPC1L2B, NR2F6, TNS4, MEGF6, FBXL19, CAPN15, CELSR2, SMPDL3B, HSPG2, CEBPA, LAMA5, SIX5, TCF7L1, C2CD4D, LOC440461, RP1-267D11.1, PVALB, GSE1, RP3-342P20.2, MAGEE2, RNF44, UGT3A2, RP11-731D1.3, HS3ST6,
SLC25A29, SDK1, OLFM2, KIF1A, MGRN1, REXO1, SLC16A9, EPHA8, BRD1, VSIG8, ZBTB12, LRRC24, ITGA7, IQSEC3, TNRC18, INTS1, ATP1A2, TRAV18, PIAS4, PRR36, ADCYAP1R1, RHOB, CACNG5, GALR3, ITPR3,
LRRC26, FHDC1, CNMD, MYC, CHGA, PTPRS, AC234582.2, ADRA2A, SALL3, FAM171A2, PHRF1, GTPBP1, RP11-718M20.5, NCOR2, RP11-152F13.13, ASTN1, SOD3, LRIG1, CSNK1G2P1, CACTIN, RP4-801G22.2, FZD7, PODXL, CAMKV, MSX2P1,
MIB2, MMP25, NTMT2, RP11-372E1.7, LFNG, CTDP1, SCAF1, PNMA8B, SLC49A3, IL17RC, DPEP3, ITPRIP, PDK4, EHMT1, FIMP1, NUMA1, PSAT1P2, XKR7, ZFHX3, ZNF316, FGFR3, CBS, EPHB6, EPN2, RARRES2,
RSPO4, MYCL, TEAD2, TMEM259, NRXN2, RP11-208G20.3, CNNM3, KLRG2, STRN4, CCKBR, SLC7A3, RP1-302G2.5, MT1X, OLIG3, ZNF705D, PDZD4, CCDC177, YBX2, RP11-17E4.1, KCNH2, PLA2G4F, ULK1, TBX22, PALM3, TTLL12
